# GFI1 (growth factor independent 1 transcriptional repressor)

Organism: Homo sapiens
Source: ChEA3 tissue library, lung
Content: genes co-expressed with the factor in samples of this tissue

Co-expressed genes (300):
BTG1, FYN, IL2RG, S1PR4, DEF6, SH2D2A, SYTL3, P2RY10, RP11-61L23.2, PIK3IP1, SNAI3, LYSMD2, PRKCH, GNG2, ARID5A, PITPNC1, CDC42SE2, TBX21, CYTIP, IL2RB, RHOH, RASSF5, CD247, DUSP2, EOMES,
TNFRSF1B, SKAP1, RASGRP1, SMAP2, ORAI1, NSMCE3, TRBC1, PTGER4, CD96, IKZF1, TAP1, RP11-23J18.1, ACAP1, CST7, TOMM20P2, RASAL3, INPP5D, RUNX3, STK17A, PPP3CC, IL21R, PLEKHF1, CYFIP2, RNF166, CD7,
MATK, PPP1R16B, UBASH3A, PRKCQ, CLEC2B, JAKMIP1, PRDM1, SELPLG, NCR3, ID2, TERF2IP, MAT2B, MAP4K1, RORA, PIM1, PRF1, PTPN7, ARL4C, ARHGAP25, DENND1C, ITK, ZFP36L2, IL12RB2, CD48, CXCR4,
CD53, HLA-B, GPR25, RAC2, ISG20, PNRC1, PTPN22, IL27RA, LY9, CREM, LTA, ITGB7, HERPUD2, CMTM3, LCP1, LSP1, ARHGAP9, P2RY8, GIMAP7, EVI2A, ADGRE5, GATA3, STAT4, ZAP70, LCK,
ADGRG5, IL16, SARAF, RASSF1, TSC22D3, SLA, BMAL1, ARHGEF3, HLA-A, IGFLR1, AOAH, CD69, SASH3, RP11-705C15.2, LIMD2, HLA-C, LPXN, CD5, GZMB, GYPC, FBXL15, ZNF831, TRGV7, KLRB1, PLCL2,
RGS14, NFATC2, SNX20, FCMR, TRBV30, TRGV9, CRTAM, PSTPIP1, CCSER2, PVRIG, ARF6, RP11-572P18.1, FGD3, RAB8B, TRDC, SOCS1, RCSD1, PIM2, TRGC1, CD244, SH2D1A, CTSW, TRAT1, TRBC2, LEPROTL1,
LAG3, IL10RA, KMT2E, PYHIN1, SP140, FNBP1, KLRK1, SAMD3, CXCR6, IGHV1OR15-1, RP11-294C11.4, IFITM1, AC125232.1, TRGV10, GNLY, BATF, GMFG, PTPRC, WNT1, NKG7, EIF4EP2, ITM2A, PTGER2, NHERF1, GZMH,
ZC3HAV1, GZMM, S1PR5, DUSP10, ICOS, PTPN4, TRGC2, APBB1IP, STAT5A, MEI1, TCF7, PDE4A, PTGDR, LTB, CCNH, TBC1D10C, CARD11, JAK3, LIME1, ADAM8, GPR65, CRLF3, PTPRCAP, GPR171, XCL2,
ZNF394, GPR68, PDCD1, GABPB1, RP11-75L1.2, TRBJ1-6, TRAV21, RP4-738P11.4, CCL4, ADORA2A, IRF4, CD3E, FTH1P22, CBLB, RIN3, ELF1, KLRC3, TOX, ICAM3, SIAH2, FASLG, TRBV20-1, KLHL28, GPR18, CIDEB,
MYO1G, TNFRSF18, RP11-402J7.2, SLC25A38, ABHD17A, ARHGDIB, PIK3CD, APOBEC3G, GBP2, CORO7, IL18RAP, SCML4, SIPA1, DHRS13, PSMB10, ITGAL, TNFSF8, TRAV6, FKBP11, CD6, GIMAP1, TRAF3IP3, PPP2R5C, SLAMF1, KLRC1,
CAMK4, TRBV2, DENND2D, CDC14A, HCST, TRAV8-6, PIK3R1, STK10, TBC1D10A, RPS6P25, TIFA, EVI2B, CORO1A, GIMAP4, HCLS1, ATP5F1EP2, ELMO2, TIGIT, PAXX, ITGB2, CARINH, SPCS2P4, RNF4, BCL11B, MOB3A,
CD2, PARP8, TRAV8-2, GNA13, RAB39B, IPCEF1, TSEN54, GPR174, ARHGAP45, ITGA4, TRBV7-2, RPS2P24, GAB3, IL32, CLEC2D, FAM53B, DDIT4, CHST7, TRBJ2-2P, ALOX5AP, TNFSF14, ADA, LITAF, APOBEC3H, PEBP1P3
